# SEC13

Organism: Homo sapiens
Source: Harmonizome dataset Pathway Commons Protein-Protein Interactions
Set type: interacting protein
Association: protein-protein associations from low-throughput or high-throughput protein-protein interaction data
Measurement: association by data aggregation

SEC13 homolog (S. cerevisiae). The protein encoded by this gene belongs to the SEC13 family of WD-repeat proteins. It is a constituent of the endoplasmic reticulum and the nuclear pore complex. It has similarity to the yeast SEC13 protein, which is required for vesicle biogenesis from endoplasmic reticulum during the transport of proteins. Multiple alternatively spliced transcript variants have been found. [provided by RefSeq, Oct 2008] (NCBI Entrez Gene Database, 6396)

Genes (240):
ACACA, ACTB, ADAM22, AHCTF1, AHCYL1, AHCYL2, AKAP8L, ALCAM, ALDOA, ARF1, ARF6, ATP1A1, ATP1B1, BACH1, BAG2, BAG3, CAD, CALM1, CAPZA1, CAV1, CAV2, CCNA1, CCNB1, CCNB2, CDK1,
CKB, CLDN12, CLPX, CLTA, CLTC, CLTCL1, CRY1, CSE1L, CSNK1A1, CSNK1D, CSNK1E, CUL2, CUL3, DARS1, DAZAP1, DBR1, DDX17, DDX5, DHX9, DNAJB1, DNAJB5, DNAJB6, DVL2, DYNLL1, DYNLL2,
EEF1A1, EEF1D, EEF1G, EGFR, EIF3B, EIF6, ELOB, ENO1, EPM2AIP1, EPRS1, ESPL1, FAM110B, FAM110C, FAM199X, FARP2, FLNC, GAPDH, GCN1, GLUD1, GRB2, GRPEL1, H1-10, H1-3, H2BC7, HAX1,
HLA-B, HMMR, HNRNPA0, HNRNPA1, HNRNPA2B1, HNRNPAB, HNRNPCL1, HNRNPD, HNRNPK, HNRNPM, HNRNPR, HNRNPU, HOXC10, HSPA1B, HSPA5, HSPA8, HSPB1, HSPD1, IARS1, ICAM1, ILF3, IQGAP2, KHDRBS1, KLHDC3, LDHB,
LGALS3BP, LRPPRC, LYN, MAGED1, MAPK9, MCC, MLF2, MTA2, MZT2A, MZT2B, NEDD8, NIPSNAP1, NIPSNAP2, NONO, NUCLEOLIN, NUP107, NUP133, NUP160, NUP37, NUP43, NUP85, NUP93, NUP98, P4HA2, PCBP2,
PCCA, PCCB, PER1, PFN1, POLR2E, PPIA, PPP6R3, PRDX1, PRDX2, PRDX4, PRDX6, PRMT5, PRPF19, PRPF8, PSMB1, PSMB6, PSMC2, PSMD2, PTBP1, QARS, RAB11A, RAD50, RAD52, RASAL2, RCN1,
RCN2, RFC3, RNF2, RPA3, RPL10, RPL12, RPL13, RPL17, RPL18, RPL22, RPL23, RPL24, RPL31, RPL7, RPL7A, RPL8, RPS10, RPS13, RPS16, RPS17, RPS18, RPS19, RPS2, RPS23, RPS3A,
RPS6, RPS8, RPS9, RSL1D1, RUVBL1, RUVBL2, S100A9, SACK1B, SACK1D, SACK1G, SACK1H, SAV1, SEC16A, SEC16B, SEC23A, SEC23B, SEC24C, SEC31A, SEH1L, SERBP1, SET, SF3B1, SF3B2, SFN, SFPQ,
SIRT7, SLC12A2, SLC25A6, SLC3A2, SNRNP200, SNRPA, SNRPB2, SNRPD2, SNX22, SNX24, SRSF1, SSBP1, STAG2, STAM2, STK3, STOX2, SUMO1, SUMO2, SYNCRIP, TAB2, TIMM50, TUBA1B, TUBA4A, TUBB, UBC,
UBR5, UNC45A, USP34, USP9X, USP9Y, VPS13B, WDR44, WDR5, WDR77, XPOT, XRCC5, YWHAE, YWHAZ, ZNF618, ZSWIM8

Link: http://www.ncbi.nlm.nih.gov/gene/6396
